microRNA set: RAB3IP
Species: Homo sapiens
Database: miEAA, miRTarBase mature

microRNAs (118):
- hsa-let-7a-2-3p
- hsa-let-7c-3p
- hsa-let-7g-3p
- hsa-miR-106a-3p
- hsa-miR-106a-5p
- hsa-miR-106b-5p
- hsa-miR-1234-3p
- hsa-miR-145-5p
- hsa-miR-150-5p
- hsa-miR-155-5p
- hsa-miR-15a-5p
- hsa-miR-15b-5p
- hsa-miR-16-5p
- hsa-miR-17-5p
- hsa-miR-182-5p
- hsa-miR-186-3p
- hsa-miR-1915-3p
- hsa-miR-195-5p
- hsa-miR-20a-5p
- hsa-miR-20b-5p
- hsa-miR-2115-5p
- hsa-miR-218-2-3p
- hsa-miR-224-3p
- hsa-miR-298
- hsa-miR-302a-3p
- hsa-miR-302b-3p
- hsa-miR-302c-3p
- hsa-miR-302d-3p
- hsa-miR-302e
- hsa-miR-3074-5p
- hsa-miR-30a-3p
- hsa-miR-30d-3p
- hsa-miR-30e-3p
- hsa-miR-3158-3p
- hsa-miR-3190-5p
- hsa-miR-335-3p
- hsa-miR-3674
- hsa-miR-370-3p
- hsa-miR-372-3p
- hsa-miR-373-3p
- hsa-miR-3940-5p
- hsa-miR-3942-3p
- hsa-miR-424-5p
- hsa-miR-4328
- hsa-miR-4435
- hsa-miR-4438
- hsa-miR-4446-5p
- hsa-miR-449b-3p
- hsa-miR-4503
- hsa-miR-4507
- hsa-miR-4524a-5p
- hsa-miR-4524b-5p
- hsa-miR-4653-3p
- hsa-miR-4659a-3p
- hsa-miR-4659b-3p
- hsa-miR-4687-5p
- hsa-miR-4694-3p
- hsa-miR-4707-3p
- hsa-miR-4713-3p
- hsa-miR-4726-3p
- hsa-miR-4747-3p
- hsa-miR-4747-5p
- hsa-miR-4755-5p
- hsa-miR-4786-3p
- hsa-miR-484
- hsa-miR-493-5p
- hsa-miR-497-5p
- hsa-miR-5006-3p
- hsa-miR-503-5p
- hsa-miR-516a-3p
- hsa-miR-516b-3p
- hsa-miR-5195-3p
- hsa-miR-5196-5p
- hsa-miR-519d-3p
- hsa-miR-520a-3p
- hsa-miR-520b-3p
- hsa-miR-520c-3p
- hsa-miR-520d-3p
- hsa-miR-520e-3p
- hsa-miR-520g-3p
- hsa-miR-520h
- hsa-miR-522-3p
- hsa-miR-526b-3p
- hsa-miR-543
- hsa-miR-574-5p
- hsa-miR-584-5p
- hsa-miR-606
- hsa-miR-610
- hsa-miR-628-3p
- hsa-miR-629-5p
- hsa-miR-643
- hsa-miR-646
- hsa-miR-6504-3p
- hsa-miR-6510-5p
- hsa-miR-6514-5p
- hsa-miR-671-5p
- hsa-miR-6740-5p
- hsa-miR-6757-3p
- hsa-miR-6764-5p
- hsa-miR-6765-3p
- hsa-miR-6778-3p
- hsa-miR-6792-5p
- hsa-miR-6804-3p
- hsa-miR-6807-5p
- hsa-miR-6838-5p
- hsa-miR-6839-3p
- hsa-miR-6840-3p
- hsa-miR-6875-3p
- hsa-miR-6893-3p
- hsa-miR-7107-5p
- hsa-miR-7151-3p
- hsa-miR-7152-5p
- hsa-miR-7162-5p
- hsa-miR-758-5p
- hsa-miR-7977
- hsa-miR-888-5p
- hsa-miR-922
- hsa-miR-93-5p
